Dandy-Walker syndrome
Homo sapiens, DISEASES (Jensen lab), knowledge channel; confidence from 1 to 5

A cerebellar disease that is characterized by hypoplasia and upward rotation of the cerebellar vermis and cystic dilation of the fourth ventricle.

Identifier: DOID:2785
Synonyms: atresia of foramina of Magendie and Luschka; Dandy-Walker complex; Dandy-Walker deformities; Dandy-Walker deformity; DWS; familial Dandy-Walker syndrome
Parent terms: is a hydrocephalus; is a syndrome; is a cerebellar disease; is a Nervous System Malformations

Genes annotated directly (3):
- FOXC1 (forkhead box C1): confidence 5, MedlinePlus
- ZIC1 (Zic family zinc finger 1): confidence 5, MedlinePlus
- ZIC4 (Zic family zinc finger 4): confidence 5, MedlinePlus
